microRNA set: exocytic insertion of neurotransmitter receptor to postsynaptic membrane (GO:0098967)
Species: Homo sapiens
Database: miEAA, GO Annotations indirect mature

microRNAs (91):
- hsa-let-7a-5p
- hsa-let-7b-5p
- hsa-let-7c-5p
- hsa-let-7d-5p
- hsa-let-7e-5p
- hsa-let-7f-5p
- hsa-let-7g-5p
- hsa-let-7i-5p
- hsa-miR-1180-5p
- hsa-miR-1225-3p
- hsa-miR-125b-2-3p
- hsa-miR-1273h-5p
- hsa-miR-1343-3p
- hsa-miR-202-3p
- hsa-miR-20a-3p
- hsa-miR-212-5p
- hsa-miR-3065-3p
- hsa-miR-30b-3p
- hsa-miR-30c-1-3p
- hsa-miR-30c-2-3p
- hsa-miR-3120-3p
- hsa-miR-3143
- hsa-miR-3145-5p
- hsa-miR-3152-5p
- hsa-miR-3189-3p
- hsa-miR-330-5p
- hsa-miR-335-5p
- hsa-miR-342-3p
- hsa-miR-3689a-3p
- hsa-miR-3689b-3p
- hsa-miR-3689c
- hsa-miR-3690
- hsa-miR-375-3p
- hsa-miR-3927-3p
- hsa-miR-3941
- hsa-miR-4254
- hsa-miR-4457
- hsa-miR-4458
- hsa-miR-4500
- hsa-miR-4536-3p
- hsa-miR-4638-3p
- hsa-miR-4642
- hsa-miR-4643
- hsa-miR-4650-3p
- hsa-miR-4667-3p
- hsa-miR-4793-5p
- hsa-miR-4802-3p
- hsa-miR-5007-5p
- hsa-miR-508-5p
- hsa-miR-513b-5p
- hsa-miR-5187-5p
- hsa-miR-5192
- hsa-miR-519a-3p
- hsa-miR-519b-3p
- hsa-miR-519c-3p
- hsa-miR-543
- hsa-miR-545-5p
- hsa-miR-551a
- hsa-miR-551b-3p
- hsa-miR-5689
- hsa-miR-6072
- hsa-miR-660-3p
- hsa-miR-6728-5p
- hsa-miR-6731-5p
- hsa-miR-6742-3p
- hsa-miR-6758-5p
- hsa-miR-6767-3p
- hsa-miR-6769a-3p
- hsa-miR-6779-5p
- hsa-miR-6780a-5p
- hsa-miR-6783-3p
- hsa-miR-6788-5p
- hsa-miR-6813-3p
- hsa-miR-6814-5p
- hsa-miR-6831-5p
- hsa-miR-6836-3p
- hsa-miR-6852-5p
- hsa-miR-6856-5p
- hsa-miR-6865-3p
- hsa-miR-6878-5p
- hsa-miR-6891-3p
- hsa-miR-7114-3p
- hsa-miR-802
- hsa-miR-8064
- hsa-miR-8085
- hsa-miR-8485
- hsa-miR-887-5p
- hsa-miR-92a-3p
- hsa-miR-939-3p
- hsa-miR-942-3p
- hsa-miR-98-5p
